# ceh-48 (One cut domain family member)

Organism: Caenorhabditis elegans
Source: UniBind robust binding sites
Method: ChIP-seq peaks with a well-placed motif match, within 500 bases of a transcription start site

Genes with a site, most supported first (887):
F53G12.9, ztf-3, C53D5.5, 21ur-8411, W04C9.2, W04C9.6, wwp-1, Y65B4BR.10, vps-20, Y18H1A.11, hasp-2, Y18H1A.2, pif-1, Y34D9A.3, Y34D9A.8, npr-23, R06A10.5, aps-3, rpl-17, Y48G8AL.17, Y48G8AL.18, haf-6, K12C11.7, Y92H12BM.1, Y92H12BR.7,
Y92H12BR.2, Y92H12A.t1, Y92H12A.8, bre-4, Y73E7A.1, mab-20, Y71G12B.23, Y71G12B.31, Y71G12B.41, ubc-3, tln-1, pghm-1, Y71G12B.2, Y71G12B.32, egl-30, emr-1, tub-2, Y71G12A.5, spe-48, spgt-1, Y39G10AR.11, dot-1.1, K07A3.3, Y23H5A.10, Y23H5A.11,
F32B5.7, Y54E10BL.3, arx-7, nhr-64, lpd-6, dscc-1, rnp-6, rde-10, Y47G6A.31, lin-59, ric-19, pmlr-1, F55C7.2, scpl-3, ZK973.11, rpl-4, B0041.9, linc-91, rpl-41.2, pgal-1, F55A12.13, F27C1.4, tom-1, lin-35, vps-51,
ari-1.1, mbd-2, ZK484.6, K06A5.10, bag-1, gpc-2, F08B6.6, pqn-20, C37A2.9, C37A2.8, unc-14, T28F4.7, T28F4.4, C26C6.12, C26C6.13, nsf-1, taf-5, F30F8.5, jph-1, T22C1.15, spr-4, T28B8.1, T02E1.2, T02E1.9, kin-10,
idha-1, F43G9.16, cdk-8, tlf-1, sup-17, DY3.11, DY3.12, nduf-7, F14B4.t1, C17E4.20, skr-1, tspo-1, cel-1, npp-14, K02A11.6, K02A11.9, K10C3.4, K10C3.9, K10C3.10, nhr-49, epg-8, sys-1, ncs-2, rbm-12, Y106G6D.5,
aha-1, C25A1.15, tag-353, F25D7.9, F25D7.11, nlp-4, exos-3, ubc-25, pash-1, B0511.12, sri-5, wbp-4, F56G4.6, png-1, K08C9.1, spe-9, C17D12.5, dhhc-7, pcmd-1, F58D5.12, F58D5.13, C15C6.3, pars-2, K11D2.4, pri-2,
W02D9.2, par-6, vps-25, uba-2, Y18D10A.4, car-1, F08A8.8, snr-2, W08E3.4, W05H12.2, atg-4.1, gpi-1, vps-28, W09C5.1, cox-4, W09C5.9, hsd-1, scpr-1, gpap-1, ndx-4, maea-1, W09G3.8, mir-2218.1, 21ur-15386, rps-6,
usp-3, Y71A12B.30, Y71A12B.31, fbxb-100, C37A5.7, ZK849.1, apg-1, tcab-1, Y105E8A.20, bath-40, dus-2, gid-1, dnj-12, mtx-1, uev-1, F33H2.3, mir-8186.1, mir-8186.2, scc-2, cdc-37, rfip-2, alg-2, T07D3.12, fbxc-41, sut-1,
eri-3, duxl-1, Y59C2A.3, F54A3.10, pqn-42, F59H5.5, fbxb-107, pinn-1, Y110A2AR.1, ncap-1, K08A2.2, T10D4.6, 21ur-14793, 21ur-8285, linc-11, C16A11.7, H20J04.6, ntl-2.1, hmg-11, clec-140, R05F9.9, vps-24, eif-1, ify-1, rpl-22,
dsh-2, C34F11.10, C34F11.11, vhp-1, F08B1.8, F07F6.8, ehs-1, B0034.15, fkh-8, C30B5.2, rbmx-2, efr-3, lgg-1, dnj-8, epg-5, ceh-38, malt-1, nfi-1, F35D2.16, R07G3.14, B0228.1, B0228.6, chst-1, C41C4.9, C41C4.11,
C41C4.15, M110.3, zyg-9, mak-1, F07H5.13, rer-1, dpl-1, F35H8.t1, F35H8.10, taf-8, nos-3, Y53C12B.1, daf-19, cap-2, gmps-1, cyn-4, copz-1, F33A8.11, sdhd-1, ilkp-1, K07C10.3, K07C10.8, rsp-1, rsp-2, mir-35,
mir-36, Y62F5A.14, Y62F5A.16, gtf-2E2, din-1, F07A11.10, F07A11.15, ZK20.9, gpb-1, F13D12.11, ash-2, nosr-1, cyn-16, ceh-100, Y38E10A.24, Y38E10A.t1, Y38E10A.31, vps-2, tiar-2, Y46G5A.18, Y46G5A.47, F18A11.8, F18A11.10, F18A11.11, F18A11.3,
spe-18, btf-1, Y48C3A.18, tbc-14, drr-1, lin-38, fbxa-167, rpoa-1, bub-3, Y54G9A.7, ndub-8, mcd-1, citk-1, bkip-1, men-1, Y48B6A.23, agl-1, pfs-2, imb-2, mes-2, kbp-3, nurf-1, K04B12.2, K04B12.8, eif-3.B,
W01D2.3, W01D2.7, W01D2.9, mrpl-40, F54C4.4, ubc-20, gei-4, T22F7.t1, tag-267, tag-266, rps-29, snt-2, B0412.6, F23H11.5, bra-2, BE0003N10.6, rab-18, kbp-4, par-2, Y119D3B.12, mrpl-45, Y22D7AL.9, Y22D7AL.16, Y22D7AR.3, rexd-1,
R155.7, ckr-2, Y54F10BM.3, H14E04.2, W04B5.8, cox-6B, Y71H2AM.20, tbcc-1, tufm-1, josd-1, R10F2.6, H06I04.10, Y53G8B.3, nduf-9, mir-4936, Y53G8AR.8, F59A2.5, golg-4, R10E4.11, evl-14, dcn-1, cdk-12, F56F3.t1, idhg-1, T23F11.7,
T23F11.10, C27F2.9, pcf-11, linc-2, toc-1, daf-41, mog-3, thoc-5, F48E8.8, C05D2.12, C05D2.13, rpl-23, ida-1, B0244.14, hpo-10, ubq-1, nop-1, nono-1, F42A10.t1, F42A10.t2, F42A10.11, F42A10.12, rps-13, nfx-1, C16A3.15,
txdc-9, mrps-17, C09E7.4, let-711, fubl-2, ZK686.2, lin-36, F44B9.11, atg-13, prp-8, C50C3.15, ZC262.2, mrps-18A, unc-116, B0303.4, lin-9, unc-32, ZK637.19, ZK643.2, ZK643.5, F59B2.8, ZK512.2, ZK512.11, pir-2, spk-1,
rheb-1, ZK1098.3, unc-16, ZK1098.13, hcp-3, 21ur-9360, cbp-1, vha-1, rgs-1, C05B5.13, gtf-2H3, ham-3, best-18, blos-1, unc-69, ostf-4, hat-1, smap-1, dkc-1, K01G5.11, K01G5.12, vps-50, M142.5, mecr-2, rsa-2,
W09D6.t1, W09D6.t2, W09D6.10, W09D6.1, linc-76, elo-8, Y47D3A.20, bed-2, Y47D3B.24, elb-1, Y41C4A.11, ccf-1, trap-4, Y56A3A.28, Y75B8A.7, gex-4, gphr-1, his-72, wht-9, Y49E10.10, Y49E10.t1, Y49E10.32, cccp-1, sql-1, gldi-8,
epc-1, Y111B2A.34, arx-5, cox-5A, npp-25, mrps-10, Y39E4A.1, ubq-2, Y43F4B.10, cdk-5, kel-3, hip-1, cox-6C, grld-1, F29C4.9, F29C4.t1, F29C4.12, pqbp-1.1, garr-1, mrpl-55, ech-5, F56B3.11, lem-4, plx-1, lep-2,
cec-2, C50A2.5, C50A2.6, C09E9.1, rpc-11, clp-6, hxk-3, shq-1, Y48A5A.3, hrpu-2, Y38F2AL.11, Y38F2AL.8, Y38F2AL.10, Y38F2AL.12, Y38F2AR.19, Y38F2AR.10, Y69A2AR.16, Y69A2AR.32, Y69A2AR.t2, Y69A2AR.41, Y94H6A.5, nprt-1, Y54G2A.58, dib-1, Y54G2A.68,
Y54G2A.69, mir-58.1, Y67D8A.6, Y67D8A.7, zip-11, hrpa-1, M57.3, M57.t1, Y37E11C.3, M57.2, Y37E11B.1, Y37E11AL.3, taf-6.2, Y37E11AL.2, nape-2, 21ur-14903, W02C12.4, tsen-34, Y24D9B.1, chat-1, R08C7.19, ubc-9, fbxb-77, snpn-1, C02B10.4,
swsn-6, perm-3, ZK616.62, ZK616.8, 21ur-97, 21ur-3140, 21ur-4913, 21ur-14516, 21ur-8555, 21ur-10091, 21ur-6864, 21ur-13155, B0478.25, gldi-4, 21ur-11604, cyn-12, cap-1, plp-1, C06A6.14, npp-27, unc-24, Y42H9AR.4, F21D5.4, bre-1, F23B2.7,
F49C12.12, vha-17, F56D5.4, npp-1, ipla-7, egl-21, C02F4.10, dnc-1, lsm-7, fic-1, M7.15, dnj-1, B0035.15, B0035.19, F22B3.16, F22B3.17, H21P03.6, H21P03.7, rib-1, F12F6.1, mig-38, F40F11.3, F40F11.5, F40F11.6, mars-1,
ZK792.7, par-5, M117.3, M117.11, M117.12, C29E6.13, F11A10.5, 21ur-15547, ppm-1.H, 21ur-13227, ccr-4, prcc-1, C39E9.12, rab-19, dcap-2, icap-1, dnbp-1, 21ur-4553, 21ur-9514, 21ur-8995, 21ur-15269, nspg-9, dld-1, LLC1.120, Y73F8A.5,
21ur-1254, 21ur-13484, 21ur-14477, 21ur-12294, 21ur-13683, 21ur-6939, 21ur-5770, 21ur-2237, 21ur-13994, 21ur-10205, 21ur-6721, 21ur-11966, 21ur-7423, 21ur-944, 21ur-15210, 21ur-8889, 21ur-10547, 21ur-14492, 21ur-9052, 21ur-8056, 21ur-6387, 21ur-12604, 21ur-11545, Y51H4A.939, arf-6,
Y116A8C.9, itsn-1, uaf-2, ceh-88, B0348.10, 21ur-15398, cul-3, atg-9, Y50D4C.5, C38C3.3, Y32G9B.1, F53E10.6, F39G3.3, tam-1, penr-1, C10F3.16, cpi-2, T10H9.10, T19F4.5, T19F4.6, Y57E12AL.1, Y57E12AL.6, kxd-1, C13F10.6, C13F10.8,
gei-6, krr-1, ets-6, Y97E10AR.1, snap-1, K07C11.8, W02D7.6, spas-1, try-5, K07B1.7, his-35, his-41, rgef-1, C27H6.12, C51E3.11, C51E3.12, F25D1.10, F25D1.11, T28B11.6, T28B11.9, T28B11.21, T28B11.23, pptr-2, C13G3.6, C13G3.8,
pqn-70, cnb-1, F55C10.8, F57B7.9, bir-1, linc-153, syx-5, F55A11.1, pqn-53, F28C1.14, W04D2.4, rbm-25, C14C10.8, pnn-1, scyl-1, B0365.10, C50B6.3, aip-1, ddx-17, 21ur-15491, W06A7.8, fib-1, mut-15, C25D7.9, C25D7.17,
C25D7.18, pptr-1, linc-14, E01B7.2, ubc-19, Y69H2.7, C54E10.6, Y80D3A.8, Y39B6A.43, gtf-2F2, Y39B6A.34, Y39B6A.83, Y39B6A.t10, Y39B6A.81, fars-2, K02E2.6, B0250.18, calf-1, B0250.15, F53F8.8, tpan-1, sbt-1, num-1, F31D4.2, M02E1.1,
rund-1, attf-5, F56F10.2, vps-45, 21ur-15445, sec-22, stau-1, ife-4, zfp-3, W05H7.1, T26C11.9, F48B9.8, vha-15, mir-73, mir-74, T24D8.11, T24D8.14, T24D8.16, hid-1, F52H2.13, T14G11.1, unc-2, C14A11.9, kin-29, F52B10.3,
mai-1, gcc-1, C15C7.12, ZK377.7, F35A5.8, F35A5.9, ZK470.2, hpk-1, taf-11.1, aps-2, tmyb-1, C05E11.9, dhhc-10, F55D10.6, F55D10.7, sek-3, C31H2.6, C31H2.10, hst-6, rga-8, Y34B4A.15, jkk-1, F13D11.7, F13D11.9, F13D11.13,
F13D11.22, puf-9, W06B11.8, W05H9.4, cdf-1, asg-2, glr-6, ZK867.14, ZK867.16, uggt-1, unc-18, ZK154.6, ZK154.8, eef-1A.2, R03G5.8, C34D10.1, C18A11.t2, C18A11.13, K02A6.3, sec-16A.2, Y81B9A.1, Y81B9A.5, ZK899.t1, ZK899.9, ZK899.10,
ZC506.1, F19C6.9, F19C6.11, unc-115, syd-2, F59F5.9, bet-2, F47B10.11, apt-9, C34F6.5, ccdc-149, selt-1.1, rsd-3, nfya-1, set-6, F57G12.1, F57G12.6, F57G12.12, F11C1.1, F11C1.7, F17H10.1, snx-17, mir-54, mir-55, F09A5.11,
F09A5.15, mob-2, skr-19, skr-21, unc-84, bra-1, ekl-5, F48F7.6, C33G3.t2, C33G3.12, F28H6.7, F28H6.t1, F28H6.9, F28H6.4, idhb-1, K04C1.2, tap-1, bltp-3B, eor-2, F33C8.9, flwr-1, tbc-1, F20D1.13, F20D1.15, F20D1.3,
rbg-1, ergi-2, blos-8, zipt-7.2, H13N06.9, rab-14, rab-6.2, F10D7.5, fubl-3, slc-17.1, nhr-1, C16H3.3
